DisGeNET Gene-Disease Associations
Organism: Homo sapiens
Source: Harmonizome
Gene-disease associations sourced from curated repositories, GWAS catalogues, animal models and the scientific literature

STAT3 (Localized Candidiasis)
EPM2A, NHLRC1 (Simple Partial Occipital Seizures)
CPOX (Coproporphyria, Digenic)
LMBR1, TBX5 (Acheiropodia)
COL6A2 (Myosclerosis, Autosomal Recessive)
GNAS (Brachymetacarpia)
ACVR2A, FN1 (Benign Chondrogenic Neoplasm)
CRTC1, TRIM11, VHL (Nodular Neoplasm)
ARSD (Incomplete Right Bundle Branch Block)
SLC25A13 (Aminoacidemia)
HMOX1 (Left Atrial Myxoma)
HIF1A, TEK (Toe Necrosis)
TG, TPO (Defective Thyroglobulin Synthesis)
F3 (Post Lumbar Puncture Syndrome)
EDNRA, GH1 (Neoplasm Of Cerebrum)
ACHE, BCHE, GSR, PEPD, PON1 (Organophosphate Poisoning)
MEGF8, RAB23 (Carpenter Syndrome; An acrocephalosyndactylia characterized by craniosynostosis, acrocephaly, obesity, syndactyly and polydactyly. (Human Disease Ontology, DOID_0060234))
IGF1, SMARCB1, TP53 (Malignant Smooth Muscle Neoplasm)
GAD2 (Connective Tissue Inflammation)
CDON, NRAS, PXDN, SOX10, TP53 (Congenital Naevus)
TRPV3 (Headache Disorders, Primary)
AFP (Graft Ischaemia)
CACNA1D (Sinoatrial Node Dysfunction And Deafness)
BCL2, BCL6, MYC, ZC3H12D (Double Expressor Lymphoma)
ACHE, BCHE, PEPD, PON1 (Organothiophosphate Poisoning)
CASP8, HDAC10, HPSE, MMP14, MYCN, NLGN3 (Extracranial Solid Neoplasm)
ACTB, ACTG1 (Cerebrofrontofacial Syndrome)
CALB2, GNAS, HCAR3 (Atrial Myxoma)
BRAF (Neoplasm Of Temporal Lobe)
BAP1, CDKN2A, PRKCA (Melanocytic Neoplasm)
